# regulation of synaptic vesicle priming (GO:0010807)

Organism: Homo sapiens
Source: miEAA, GO Annotations indirect mature

microRNAs (50):
- hsa-miR-545-5p
- hsa-miR-1180-5p
- hsa-miR-7114-3p
- hsa-miR-19a-3p
- hsa-miR-6865-3p
- hsa-miR-6891-3p
- hsa-miR-15b-5p
- hsa-miR-3941
- hsa-miR-6769a-3p
- hsa-miR-3143
- hsa-miR-1225-3p
- hsa-miR-6783-3p
- hsa-miR-5187-5p
- hsa-miR-6742-3p
- hsa-miR-4536-3p
- hsa-miR-551a
- hsa-miR-1343-3p
- hsa-miR-6728-5p
- hsa-miR-4254
- hsa-miR-942-3p
- hsa-miR-802
- hsa-miR-6758-5p
- hsa-miR-4793-5p
- hsa-miR-20a-3p
- hsa-miR-3152-5p
- hsa-miR-544a
- hsa-miR-939-3p
- hsa-miR-4667-3p
- hsa-miR-3189-3p
- hsa-miR-6836-3p
- hsa-miR-4638-3p
- hsa-miR-6852-5p
- hsa-miR-660-3p
- hsa-miR-4642
- hsa-miR-543
- hsa-miR-378a-3p
- hsa-miR-19b-3p
- hsa-miR-6856-5p
- hsa-miR-4802-3p
- hsa-miR-8485
- hsa-miR-330-5p
- hsa-miR-551b-3p
- hsa-miR-4643
- hsa-miR-5689
- hsa-miR-212-5p
- hsa-miR-6767-3p
- hsa-miR-8064
- hsa-miR-6072
- hsa-miR-3690
- hsa-miR-25-3p
